# PMC5589904-41598 2017 11366 MOESM2 ESM.xls-HT144 shMITF UP AND DOWN-Symbol

Organism: Homo sapiens
Source: Enrichr library Rummagene signatures
Set type: gene sets mined from supplementary tables of open-access papers
Resource: https://rummagene.com/

Labelled up (662):
SLC7A11, RAP2C, F2R, NECAB1, EDNRB, RNF144A, PI15, PROSER1, SFXN4, ID1, HSPB8, EBPL, RPSA2, JPT1, CGGBP1, UGT2B7, ARL14, GSK3B, TMEM109, WDR83OS, SSX7, HLA-DRB1, UGT2B15, TRIB1, PPM1E,
ARHGDIB, APOBEC3D, SLC12A2, TRNT1, USP39, ELOB, NKIRAS2, CYB5R2, CADM4, DPH3P1, BFAR, SLC35B4, TRAF1, TRIP13, HTATIP2, TMBIM6, SERTAD1, SMAGP, PDE5A, VEGFA, BCL2L1, CYP4B1, IP6K1, IL1B, GRB14,
RAB13, ASCC2, TBXAS1, DIABLO, IFI44, FBXO8, EIF4G1, BMP2, SLC25A24, SH2B3, RAB2A, CLEC11A, TBX3, TRIM64B, VAMP4, ZFP36L1, FAM78B, ISY1-RAB43, NUP160, H3-3A, MCM5, EHD4, SKAP2, CD44, UGT2B17,
TYMS, PLTP, GPX7, CNIH2, RGS2, IFIT1, CEACAM5, FGFR3, TRIM77, PRH2, PIMREG, L3HYPDH, MPRIP, SH3KBP1, MCM10, TCF3, ST8SIA5, NEK6, KIFC1, EGR2, LYRM7, COASY, PABIR2, TRIM49B, EBF3,
SAPCD2, SSX4, ITGA1, TELO2, MRGPRX3, FABP5, RPS29, MATN2, PCGF2, SSX3, TMTC3, KIAA0319L, DDX47, E2F6, SOD2, NECAP2, EI24, PRB4, SSX2B, BUB3, AKR1B10, SPRYD3, EFNB2, IDH2, GABARAPL3,
CASP5, APOBEC3H, POLR1D, PCLAF, IFI27, HMGB1, PANK1, APOBEC3G, STC1, NT5DC2, IL6, RAVER1, UBFD1, CXCL1, COL4A5, TGM2, TRIM24, SOCS2, TMX3, CDC20, LMNB1, SLC16A6, HBP1, TNC, TNFRSF11B,
WEE1, POLD1, KPNA3, RPSA, NCBP2L, VIPR1, SNU13, FABP5P3, DNM1L, HNRNPH3, KCNMA1, RGS17, RMDN3, P3H4, AGPAT1, MGAT2, POM121B, AIM2, IL24, LRRC49, LY96, NT5E, FBXO5, NFKBIA, PRH1,
LIX1L, XPO5, ISG15, PRB1, APOBEC3B, SLC11A2, MLKL, COMMD3-BMI1, CCNA2, CDKN3, THBS1, TMEM205, TOMM34, MMP1, SP110, MTCL2, CRK, UGT2B28, LIMCH1, RFC2, TMEM132A, KIF22, MNS1, LPAR1, MAP1LC3B2,
CTDSPL2, PSG6, HAPLN1, RBMS1, TK1, IDS, MTDH, ADAMTS9, SKA2, SSRP1, ANAPC13, IFI27L1, ZNF775, PPP1CA, LLGL1, NAA15, FCRLA, KIAA2013, KDM5B, PRB3, TMEM59L, LHX2, CTSV, UGT2B4, EXTL3,
LYPD6B, CCL5, WTAP, ZYX, PHF21A, LAMB3, IFITM2, PURA, TIPARP, ANTXR1, NFATC2IP, ACAD11, TRIM43, HIPK2, RAD51AP1, AKR1C3, ANO1, OCA2, MAP2K3, CLPTM1, SMARCC1, CDCA3, TOMM22, S100A13, CMAS,
ISY1, DIAPH3, RIMOC1, QDPR, ALYREF, PDLIM7, DMRT2, TMEM45A, CMTM7, SERPIND1, SMPDL3A, DKK1, PXYLP1, SERPINB2, SMG7, PSG9, MAP3K11, MMD, IGFBP3, FAM219B, MAD2L1, PKM, IL1A, EFEMP1, SCG5,
NDRG3, PDPR, FGF13, RHOU, RPS6KC1, UBE2V2, ABHD2, IFIT2, CTSL, LEF1, ERRFI1, TMEM117, ALDH4A1, GET1, SPSB3, NCAPD2, RAB8B, RBCK1, TUBB4B, RFC4, ARL6IP1, HLA-DRB3, CNOT6, PTPRF, GADD45A,
RGMB, CNRIP1, NFKBIZ, EXOSC8, DPP7, SEH1L, SAE1, TUBB2B, POMGNT2, GTF2F2, MIX23, ANKRA2, WARS1, MTCP1, LMNB2, APOD, DUSP5, RAD23B, PLEK2, TRIM49D1, AIF1L, OIP5, S100A1, AKR7A3, PHLDA2,
RTN4, SNRNP25, SUB1, TBPL1, UBE2F, CARHSP1, LCN2, DEPDC7, TOP2A, CORO1C, CD9, CEACAM7, MGP, CCL20, COL22A1, EFR3A, ERMP1, MTHFD1L, TBC1D9B, TRIM49, MSI2, ETS1, RBL2, CD96, ATP23,
CD68, UBE2E2, SRPRA, LAMB2, AKR1C1, SSX9P, CENPF, SLC18B1, IL13RA2, PSME3, AURKB, GLS, OAZ2, CSF2RA, MAP1LC3B, ANXA5, UGT2B11, ARAP3, TRIM49D2, H2BC13, C4BPA, CNN3, SLC4A7, WDR41, DPYD,
TRIM51G, TAC1, MCM2, MCM4, USP14, TAPBPL, GLB1, TUBA1A, SLC24A3, CCNB1, ADAR, PSMA2, NCBP2, TRIM64C, CEACAM6, RRM2, PSG7, DCN, HLA-DRB4, CTNNAL1, ADAM19, UBL3, LETMD1, MSRB2, BMI1,
HNRNPUL2, PTTG1IP, SHISA2, LGALS3, P4HA2, TRIM49C, GRINA, APH1B, ID2, SS18, SREBF1, LASP1, NAP1L1, TRIM51, SF3B2, SCARB1, GTPBP8, PARP4, CCNF, TMED9, SIVA1, PPME1, CSNK1D, SAC3D1, ZDHHC4,
SLC7A5, RIOK3, TTL, PSG8, H3-5, RCN1, SSX2, SDC1, CTDSPL, CILK1, DIP2A, FZD8, SERPINB7, RPL13A, IKBIP, OASL, MYO5A, AKR7L, PABPC1L, WFDC3, FOSB, MAFB, DCTD, KPNA6, ARL4A,
RO60, CLDN12, IFNGR2, POM121, RNASEH1, GLUD2, DDA1, HHEX, KIF14, BNIP3L, PRB2, FNDC3A, CPNE3, WIPI1, MRPL38, BIRC3, ASF1B, IFIT3, POM121C, ATG16L1, SH3PXD2A, ZP1, KIF20A, PSG1, HMGN2,
SIGMAR1, TINF2, SURF4, PARP1, TECR, ARHGEF3, DLGAP5, KYNU, TREM1, CDCA8, SNTB1, IL27RA, DBNL, ZC3HAV1, FOXD1, VGF, MOAP1, ABTB1, SKP2, TNPO1, HLA-DQA2, PSRC1, HPCAL1, LIF, ALDOC,
CXCL3, LPXN, SSX6P, ULK1, BIRC5, TRIM28, RNF128, H2BC5, CPA4, BRSK1, AOX1, ACOT7, ERI1, TM7SF3, CRKL, LPL, NOX4, TANK, CTHRC1, SNRPD1, GMFB, STARD7, MZF1, RPS6KB1, SSX8P,
PPP2R3C, HOXC8, CASP4, FSTL3, RNASEH2A, HMMR, PPP4R1, CRELD2, TIPRL, PLAUR, GOLGB1, BBS2, DENND5B, PFKFB4, ZSWIM4, API5, MRGPRX2, EIF3E, COL1A2, AKR1B15, OLFML3, HLA-DQA1, TRAM2, TACC3, NUSAP1,
CENPA, MANSC1, NTSR1, TRIM64, FAM3C, PAGR1, IRF1, SUMF1, NUMB, PLA2G7, AVL9, CDC25A, NAGPA, CDCA5, ANKRD37, CHST14, ZNF791, MRPS25, SSX4B, PSG3, AKR1C4, ALK, FAM89B, ACTB, PHLDB2,
PCOLCE, SRPX2, AKR1C2, CAV1, CS, TPX2, NREP, ERCC1, XBP1, ABRACL, HLA-DRB5, CBL, TROAP, DHRS2, GLIPR1, ABCB10, TFPI, TWF1, ZDHHC6, DPH3, PRC1, AKAP13, SRSF3, TAFA2, PPP1R21,
SSX1, CALM1, GABARAPL1, MED10, CEACAM1, SORCS1, RRAS, CXCL2, AKR7A2, SERPINB8, MBTPS1, APOBEC3F, IFITM3, H1-0, RAB38, UHRF1, CXCL10, KIF11, SPRY4, LCP1, BCL6, CDC42SE2, POGLUT3, KIAA1549L, TRIP6,
TNFRSF19, MRGPRX4, RSRC1, PTRHD1, GRN, GNA13, ISG20, SSX5, KLK6, PKMYT1, ANKRD28, GRK5, METTL17, MTMR11, TRIM43B, IL1RAPL1, SHISA5, RTCA, IFI27L2, CUX1, PSG4, CPNE8, VAMP8, SSBP2, SMARCD1,
CLTA, SLAMF9, LY6E, HMGB2, LAMA4, AURKA, IFIT1B, ATP5MK, UGT2B10, ANG, GLUD1, TUBA1C

Study: PMC5589904
